Organism: Homo sapiens
Source: miEAA, GO Annotations indirect mature

microRNAs (132):
hsa-let-7a-5p, hsa-let-7b-5p, hsa-let-7c-5p, hsa-let-7d-5p, hsa-let-7e-5p, hsa-let-7f-5p, hsa-let-7g-5p, hsa-let-7i-5p, hsa-miR-1-3p, hsa-miR-106a-3p, hsa-miR-106a-5p, hsa-miR-1200, hsa-miR-122-5p, hsa-miR-1225-3p, hsa-miR-1233-3p, hsa-miR-124-3p, hsa-miR-1255a, hsa-miR-1255b-5p, hsa-miR-1304-5p, hsa-miR-130a-3p, hsa-miR-130b-3p, hsa-miR-134-5p, hsa-miR-149-5p, hsa-miR-17-5p, hsa-miR-182-5p,
hsa-miR-183-5p, hsa-miR-188-3p, hsa-miR-1911-5p, hsa-miR-192-5p, hsa-miR-193b-3p, hsa-miR-196a-5p, hsa-miR-1976, hsa-miR-202-3p, hsa-miR-20a-5p, hsa-miR-215-5p, hsa-miR-23a-5p, hsa-miR-23b-5p, hsa-miR-2467-5p, hsa-miR-26b-5p, hsa-miR-296-3p, hsa-miR-301a-3p, hsa-miR-301b-3p, hsa-miR-3118, hsa-miR-3126-3p, hsa-miR-3135b, hsa-miR-3136-5p, hsa-miR-3151-3p, hsa-miR-3152-5p, hsa-miR-3163, hsa-miR-3176,
hsa-miR-3184-5p, hsa-miR-3188, hsa-miR-3190-5p, hsa-miR-339-5p, hsa-miR-3614-5p, hsa-miR-3652, hsa-miR-3664-3p, hsa-miR-3666, hsa-miR-377-5p, hsa-miR-378a-5p, hsa-miR-3922-3p, hsa-miR-3929, hsa-miR-3975, hsa-miR-423-5p, hsa-miR-4266, hsa-miR-4279, hsa-miR-4295, hsa-miR-432-3p, hsa-miR-4323, hsa-miR-4324, hsa-miR-4430, hsa-miR-4433a-3p, hsa-miR-4439, hsa-miR-4458, hsa-miR-4478,
hsa-miR-4500, hsa-miR-4510, hsa-miR-4513, hsa-miR-4514, hsa-miR-454-3p, hsa-miR-4645-5p, hsa-miR-4673, hsa-miR-4692, hsa-miR-4695-5p, hsa-miR-4709-3p, hsa-miR-4722-3p, hsa-miR-4768-3p, hsa-miR-4779, hsa-miR-484, hsa-miR-485-5p, hsa-miR-498-5p, hsa-miR-4999-3p, hsa-miR-504-3p, hsa-miR-510-5p, hsa-miR-512-5p, hsa-miR-5197-5p, hsa-miR-544b, hsa-miR-5571-5p, hsa-miR-571, hsa-miR-593-5p,
hsa-miR-6086, hsa-miR-6127, hsa-miR-6129, hsa-miR-6130, hsa-miR-6133, hsa-miR-619-5p, hsa-miR-624-5p, hsa-miR-6500-3p, hsa-miR-6506-5p, hsa-miR-660-3p, hsa-miR-665, hsa-miR-6727-3p, hsa-miR-6729-3p, hsa-miR-6744-5p, hsa-miR-6747-3p, hsa-miR-6765-5p, hsa-miR-6791-3p, hsa-miR-6807-5p, hsa-miR-6829-3p, hsa-miR-6836-3p, hsa-miR-6855-3p, hsa-miR-6856-3p, hsa-miR-6857-3p, hsa-miR-6869-5p, hsa-miR-6873-5p,
hsa-miR-6884-5p, hsa-miR-6894-5p, hsa-miR-7160-5p, hsa-miR-7162-3p, hsa-miR-767-5p, hsa-miR-93-5p, hsa-miR-98-5p

microRNA set: DNA clamp loader activity (GO:0003689)
